Organism: Homo sapiens
Source: miEAA, miRPathDB GO Biological process mature

microRNAs (1):
- hsa-miR-331-3p

microRNA set: negative regulation of actin filament polymerization
